Organism: Homo sapiens
Source: Enrichr library DisGeNET
Set type: genes associated with a disease
Resource: https://www.disgenet.org

Genes (9):
ACTA1, CHCHD10, CNBP, GYG1, KBTBD13, MYOT, NEB, TRIM32, TTN

Set: Neck flexor weakness
